CD207
Homo sapiens, miEAA, miRTarBase mature

microRNAs (11):
hsa-miR-1224-5p, hsa-miR-3173-3p, hsa-miR-3689d, hsa-miR-4710, hsa-miR-4751, hsa-miR-5004-5p, hsa-miR-5739, hsa-miR-6851-5p, hsa-miR-6891-5p, hsa-miR-765, hsa-miR-7854-3p
